Gene list: erks
Species: Homo sapiens
Database: Harmonizome dataset Phosphosite Textmining Biological Term Annotations
Set type: biological term
Association: protein-biological term associations by occurrence of biological term in abstracts of publications describing phosphosite on protein
Measurement: association by text-mining

Genes (58):
- RPS6KB1 (ribosomal protein S6 kinase B1)
- NTRK1 (neurotrophic receptor tyrosine kinase 1)
- MAPK14 (mitogen-activated protein kinase 14)
- EIF4E (eukaryotic translation initiation factor 4E)
- H3-3A (H3.3 histone A)
- GSK3A (glycogen synthase kinase 3 alpha)
- CCND1 (cyclin D1)
- PXN (paxillin)
- SRC (SRC proto-oncogene, non-receptor tyrosine kinase)
- ELK1 (ETS transcription factor ELK1)
- FYN (FYN proto-oncogene, Src family tyrosine kinase)
- ARRB1 (arrestin beta 1)
- MAP2K4 (mitogen-activated protein kinase kinase 4)
- MAP2K3 (mitogen-activated protein kinase kinase 3)
- MKNK1 (MAPK interacting serine/threonine kinase 1)
- RPS6KA1 (ribosomal protein S6 kinase A1)
- PTK2 (protein tyrosine kinase 2)
- PRL (prolactin)
- JAK2 (Janus kinase 2)
- SH2B1 (SH2B adaptor protein 1)
- IL6ST (interleukin 6 cytokine family signal transducer)
- H3C1 (H3 clustered histone 1)
- MAP2K5 (mitogen-activated protein kinase kinase 5)
- STAT3 (signal transducer and activator of transcription 3)
- SIRPA (signal regulatory protein alpha)
- PPARG (peroxisome proliferator activated receptor gamma)
- GSK3B (glycogen synthase kinase 3 beta)
- CDX2 (caudal type homeobox 2)
- ALOX5 (arachidonate 5-lipoxygenase)
- MAPT (microtubule associated protein tau)
- IER3 (immediate early response 3)
- MAP2K2 (mitogen-activated protein kinase kinase 2)
- RPS6KA5 (ribosomal protein S6 kinase A5)
- MAPK8 (mitogen-activated protein kinase 8)
- BCL2 (BCL2 apoptosis regulator)
- MET (MET proto-oncogene, receptor tyrosine kinase)
- ATF2 (activating transcription factor 2)
- PLA2G4A (phospholipase A2 group IVA)
- STAT1 (signal transducer and activator of transcription 1)
- MAP2K1 (mitogen-activated protein kinase kinase 1)
- ERF (ETS2 repressor factor)
- NCOA2 (nuclear receptor coactivator 2)
- PCYT1A (phosphate cytidylyltransferase 1A, choline)
- CSF1R (colony stimulating factor 1 receptor)
- TH (tyrosine hydroxylase)
- MAPK1 (mitogen-activated protein kinase 1)
- KLF4 (KLF transcription factor 4)
- KCND2 (potassium voltage-gated channel subfamily D member 2)
- ARRB2 (arrestin beta 2)
- TP53 (tumor protein p53)
- AKT1 (AKT serine/threonine kinase 1)
- FOS (Fos proto-oncogene, AP-1 transcription factor subunit)
- CREB1 (cAMP responsive element binding protein 1)
- MAPK3 (mitogen-activated protein kinase 3)
- BAD (BCL2 associated agonist of cell death)
- CALD1 (caldesmon 1)
- SHC1 (SHC adaptor protein 1)
- JUN (Jun proto-oncogene, AP-1 transcription factor subunit)
